# adult tagma

Organism: Drosophila melanogaster
Source: FlyEnrichr library Anatomy GeneRIF
Set type: genes linked to the term through PubMed papers that mention both

Genes (49):
Lar, Rap1, salm, Ir25a, ey, rn, Stat92E, bi, nmo, ds, tup, sd, Doc1, Ir93a, Pkn, shakB, Scr, hth, Ubx, mei-41, CycE, pk, noc, en, elB,
mirr, Doc3, Marcal1, tn, sdk, dpp, wg, nab, bsk, zfh2, mop, Dll, hh, sqz, ara, yki, hb, zip, up, Doc2, Egfr, put, Mmp1, Ptp69D
